# fucosidosis

Organism: Homo sapiens
Source: Rat Genome Database disease ontology annotations
Evidence codes: EXP inferred from experiment; IAGP association of genotype and phenotype; ISS sequence or structural similarity

An autosomal recessive lysosomal storage disease caused by a deficiency of ALPHA-L-FUCOSIDASE activity resulting in an accumulation of fucose containing SPHINGOLIPIDS; GLYCOPROTEINS, and mucopolysaccharides (GLYCOSAMINOGLYCANS) in lysosomes. The infantile form (type I) features psychomotor deterioration, MUSCLE SPASTICITY, coarse facial features, growth retardation, skeletal abnormalities, visceromegaly, SEIZURES, recurrent infections, and MACROGLOSSIA, with death occurring in the first decade of life. Juvenile fucosidosis (type II) is the more common variant and features a slowly progressive decline in neurologic function and angiokeratoma corporis diffusum. Type II survival may be through the fourth decade of life. (From Menkes, Textbook of Child Neurology, 5th ed, p87; Am J Med Genet 1991 Jan;38(1):111-31)

Genes annotated directly (2):
- FUCA1 (alpha-L-fucosidase 1): EXP from CTD; IAGP from ClinVar; IAGP from OMIM; 6 more
- DCX (doublecortin): IAGP from ClinVar PMID:25741868

Identifier: DOID:14500
Synonyms: A-fucosidase deficiency; alpha-fucosidase deficiency; alpha Fucosidase Deficiency Disease; alpha-Fucosidase Deficiency Diseases; alpha-L-Fucosidase Deficiency; alpha L Fucosidase Deficiency Disease
Parent terms: is a carbohydrate metabolic disorder; is a Lysosomal Storage Diseases, Nervous System
